UBE4B (Homo sapiens): relations recorded in curated interaction databases

UBE4B interacts with AHCYL1 (BioGRID) [PMID 22939629]; AMZ1 (BioGRID) [PMID 33961781]; APP (BioGRID) [PMID 32841720]; ATP6V1F (BioGRID) [PMID 22939629]; ATXN3 (IntAct/BioGRID) [PMID 14749733, 16525503]; BTRC (BioGRID) [PMID 26091241]; CAPZA2 (BioGRID) [PMID 35831314]; CASP3 (HPRD) [PMID 11802788]; CASP6 (HPRD) [PMID 11802788]; CASP7 (HPRD) [PMID 11802788]; CBL (BioGRID) [PMID 20696396]; CDC25A (IntAct/BioGRID) [PMID 28514442, 33961781]; CDC27 (BioGRID) [PMID 22045814]; CDKN2A (IntAct/BioGRID) [PMID 17955473]; CNTN2 (BioGRID) [PMID 33362245]; CTDP1 (IntAct/BioGRID) [PMID 31240132]; DLST (BioGRID) [PMID 35831314]; DNAJC7 (HPRD) [PMID 15189447]; DUSP16 (BioGRID) [PMID 33961781]; EDEM1 (BioGRID) [PMID 32423001]; EGFR (IntAct) [PMID 24189400]; ELAVL1 (BioGRID) [PMID 19322201]; ESR1 (IntAct/BioGRID) [PMID 25640309]; EYA3 (BioGRID) [PMID 33961781]; FAM114A2 (BioGRID) [PMID 35831314].
UBE4B interacts with FBXW11 (BioGRID) [PMID 25332235, 26091241]; FEZ1 (BioGRID) [PMID 15466860]; FOXK1 (BioGRID) [PMID 26344197]; GZMB (HPRD) [PMID 11802788]; HDLBP (BioGRID) [PMID 22939629]; HERC5 (BioGRID) [PMID 35671810]; HGS (BioGRID) [PMID 24344129]; HNRNPL (BioGRID) [PMID 28611215]; HRAS (BioGRID) [PMID 30655611]; IGBP1 (BioGRID) [PMID 22939629]; KLHL22 (BioGRID) [PMID 36440598]; LMBR1L (BioGRID) [PMID 31073040]; LRRC73 (BioGRID) [PMID 33961781]; MAPK3 (BioGRID) [PMID 29326975]; MDM2 (BioGRID) [PMID 21317885, 24587254]; MRPL53 (BioGRID) [PMID 22939629]; MYC (BioGRID) [PMID 29467282]; NDUFA2 (BioGRID) [PMID 22939629]; NDUFA7 (BioGRID) [PMID 22939629]; NLRP10 (BioGRID) [PMID 33961781]; NTRK1 (BioGRID) [PMID 25921289]; NUDCD3 (BioGRID) [PMID 22863883]; NUMA1 (BioGRID) [PMID 35831314]; NUSAP1 (BioGRID) [PMID 22863883]; OR7A5 (BioGRID) [PMID 33961781].
UBE4B interacts with OTUB1 (BioGRID) [PMID 29326975]; PCDHA8 (BioGRID) [PMID 33961781]; PCID2 (BioGRID) [PMID 26344197]; PDE3A (BioGRID) [PMID 22863883]; PDS5B (BioGRID) [PMID 35831314]; PGAM5 (BioGRID) [PMID 29326975]; PGRMC1 (BioGRID) [PMID 31067491]; PINK1 (BioGRID) [PMID 31300519]; PLEKHA4 (BioGRID) [PMID 31091453]; PPIF (BioGRID) [PMID 22939629]; PPP3CA (BioGRID) [PMID 29326975]; PRC1 (BioGRID) [PMID 31586073]; PRMT1 (BioGRID) [PMID 29326975]; PSMB1 (BioGRID) [PMID 22939629]; PTPA (BioGRID) [PMID 35220170]; PYCR2 (BioGRID) [PMID 35669517]; RAD23A (BioGRID) [PMID 18234089]; RAD23B (IntAct/BioGRID) [PMID 28514442, 33961781]; RAF1 (IntAct) [PMID 37045861]; RBM12 (BioGRID) [PMID 22863883]; RIPK4 (IntAct) [PMID 35914814]; RNF4 (BioGRID) [PMID 29180619]; RPA1 (BioGRID) [PMID 35831314]; RPA2 (BioGRID) [PMID 35831314]; RPTOR (BioGRID) [PMID 25940091].
UBE4B interacts with SARNP (BioGRID) [PMID 22939629]; SBDS (BioGRID) [PMID 22939629]; SCO2 (BioGRID) [PMID 22939629]; SF3B4 (BioGRID) [PMID 22939629, 35996826]; SMAD4 (BioGRID) [PMID 31932471]; SRPRB (BioGRID) [PMID 22939629]; STAM (BioGRID) [PMID 24344129]; STAU1 (BioGRID) [PMID 35831314]; STUB1 (BioGRID) [PMID 26344197]; SULT1A1 (BioGRID) [PMID 22939629]; THY1 (BioGRID) [PMID 22939629]; TOP3B (BioGRID) [PMID 35748872]; TP53 (BioGRID) [PMID 21317885, 24587254, 26673821]; TP63 (BioGRID) [PMID 18418053]; TP73 (BioGRID) [PMID 16170377]; TRA2A (BioGRID) [PMID 35669517]; TRIM25 (BioGRID) [PMID 29117863]; TRIM28 (BioGRID) [PMID 29955894]; TRIM67 (BioGRID) [PMID 36215168]; TRIP12 (BioGRID) [PMID 18627766]; TRIP6 (BioGRID) [PMID 22939629]; TTC4 (BioGRID) [PMID 26344197]; TTC9C (BioGRID) [PMID 22939629]; TTK (BioGRID) [PMID 22045814]; UBA6 (BioGRID) [PMID 22939629].
UBE4B interacts with UBE2C (BioGRID) [PMID 22939629]; UBE2D1 (BioGRID) [PMID 22939629]; UBE2D2 (IntAct/DIP/BioGRID) [PMID 20696396, 21317885, 25801170, 29326975, 35669517]; UBE2D3 (IntAct/DIP/BioGRID) [PMID 15466860, 20017557, 20696396, 23550736, 33362245]; UBE2L3 (BioGRID) [PMID 22939629]; UBE2V1 (BioGRID) [PMID 22939629]; UBL7 (IntAct/BioGRID) [PMID 22863883, 22939629, 26186194, 28514442, 33961781]; UBQLN1 (BioGRID) [PMID 22939629, 26344197]; UBXN1 (IntAct/BioGRID) [PMID 18775313]; UBXN7 (BioGRID) [PMID 22939629]; UCHL3 (BioGRID) [PMID 22939629]; UFM1 (BioGRID) [PMID 22939629]; USP34 (BioGRID) [PMID 22939629]; USP9X (BioGRID) [PMID 22939629]; VAV2 (IntAct/BioGRID) [PMID 18654987]; VCP (IntAct/DIP/BioGRID/HPRD) [PMID 12504083, 14749733, 18022694, 18775313, 19175675, 20414249 and 7 more]; VIRMA (BioGRID) [PMID 29507755]; VPS26A (BioGRID) [PMID 22939629]; VPS29 (BioGRID) [PMID 22939629]; VPS35 (BioGRID) [PMID 22939629]; VPS36 (BioGRID) [PMID 22939629]; VPS4B (BioGRID) [PMID 22939629]; XPC (BioGRID) [PMID 19889839]; ZC3H8 (BioGRID) [PMID 35831314]; ZFYVE19 (BioGRID) [PMID 22939629].
UBE4B interacts with ZNRD2 (BioGRID) [PMID 22939629]; ZPR1 (BioGRID) [PMID 22939629]; ZRANB1 (BioGRID) [PMID 35944360]; ZRANB2 (BioGRID) [PMID 22939629].